Organism: Rattus norvegicus
Source: Gene Ontology annotations
Aspect: biological process
Evidence codes: ISO sequence orthology

Genes annotated directly (1):
- Piezo2 (piezo-type mechanosensitive ion channel component 2): involved in, ISO

GO term: detection of renal blood flow
The process in which the juxtaglomerular cells of the kidneys receive information about the amount of blood flowing through the arterioles and converts the information to a molecular signal.
Identifier: GO:0002000
Parent terms: is a detection of mechanical stimulus; part of renal response to blood flow involved in circulatory renin-angiotensin regulation of systemic arterial blood pressure
